Organism: Caenorhabditis elegans
Source: WormBase phenotype annotations

Genes whose perturbation gives this phenotype (28):
- C42D8.13 (ncRNA): (allele) WB:WBVar00249433
- unc-86 (Transcription factor unc-86): (allele) WB:WBVar00143991
- ptl-1 (Microtubule-associated protein): (allele) WB:WBVar00249582
- F26D11.17 (ncRNA): (allele) WBPaper00042411
- che-7 (Innexin): (allele) WBPaper00042411
- che-1 (C2H2-type domain-containing protein;Transcription factor che-1): (allele) WBPaper00031959
- vab-3 (Paired box protein 6 homolog): (allele) WB:WBVar00143369
- apl-1 (Amyloid-beta-like protein): (allele) WB:WBVar00249433
- daf-19 (RFX-like transcription factor daf-19): (allele) WBPaper00002149
- daf-6 (SSD domain-containing protein): (allele) WBPaper00000932
- che-12 (Crescerin-like protein che-12): (allele) WBPaper00048578
- skn-1 (BZIP domain-containing protein;Protein skinhead-1): (allele) WBPaper00051176
- che-3 (Cytoplasmic dynein 2 heavy chain 1): (allele) WBPaper00000932
- osm-3 (Osmotic avoidance abnormal protein 3): (allele) WBPaper00000932
- che-6 (Cyclic nucleotide-binding domain-containing protein): (allele) WBPaper00042411
- che-10 (Rootletin): (allele) WBPaper00000932
- gcy-22 (Receptor-type guanylate cyclase gcy-22): (allele) WBPaper00060362
- che-11 (WD_REPEATS_REGION domain-containing protein): (allele) WBPaper00000932
- osm-6 (Intraflagellar transport protein 52 C-terminal domain-containing protein): (allele) WBPaper00000932
- osm-1 (Intraflagellar transport protein osm-1): (allele) WBPaper00000932; (allele) WB:WBVar00095128
- egl-32: (allele) WBPaper00004310
- egl-4 (cGMP-dependent protein kinase;cGMP-dependent protein kinase egl-4): (allele) WBPaper00004310
- ncs-1 (Neuronal calcium sensor 1): (allele) WB:WBVar00249485
- tax-4 (Cyclic nucleotide-gated channel): (allele) WBPaper00031959
- che-14 (SSD domain-containing protein): (allele) WBPaper00000932
- tax-2 (Cyclic nucleotide-binding domain-containing protein): (allele) WBPaper00031959
- che-13 (Intraflagellar transport protein che-13): (allele) WBPaper00000932
- ttx-7 (Inositol monophosphatase ttx-7): (allele) WBPaper00040857

Phenotype: sodium chloride chemotaxis defective
Failure to execute characteristic response to sodium chloride compared to control. In C. elegans, animals move towards attractive concentrations of sodium chloride.
Identifier: WBPhenotype:0001084
Synonyms: NaCl chemotaxis defective
Parent terms: is a aqueous positive chemotaxis defective; is a sodium chloride chemotaxis variant
